AP4M1 (Homo sapiens): relations recorded in curated interaction databases

AP4M1 interacts with ACY1 (BioGRID) [PMID 26496610]; AKT2 (IntAct/BioGRID) [PMID 26496610]; AP4B1 (BioGRID/HPRD) [PMID 10436028, 33961781]; AP4E1 (IntAct/BioGRID/HPRD) [PMID 10436028, 26496610, 33961781, 35831314]; AP4S1 (IntAct/BioGRID/HPRD) [PMID 10436028, 26496610]; ARF1 (BioGRID/HPRD) [PMID 11707398, 35844135]; ARF5 (BioGRID) [PMID 35844135]; ARID2 (IntAct/BioGRID) [PMID 26496610]; ARPIN (IntAct/BioGRID) [PMID 26496610]; ATG9A (BioGRID) [PMID 34369648, 35977480]; CACNG3 (HPRD) [PMID 14572453]; CBX4 (IntAct/BioGRID) [PMID 26496610]; CD63 (HPRD) [PMID 10436028]; CDK11A (BioGRID) [PMID 26496610]; CDK11B (IntAct) [PMID 26496610]; CHTF8 (IntAct/BioGRID) [PMID 21988832]; DDX39A (BioGRID) [PMID 32393512]; DDX52 (IntAct/BioGRID) [PMID 21988832]; DISC1 (BioGRID) [PMID 33961781]; E2F1 (BIND) [PMID 12808131]; FHIP1A (IntAct) [PMID 32073997, 34882091]; FHIP1B (IntAct/BioGRID) [PMID 34882091]; FNTA (IntAct/BioGRID) [PMID 32296183]; GALNT2 (IntAct/BioGRID) [PMID 26496610]; GRID2 (HPRD) [PMID 14572453].
AP4M1 interacts with GRIN2A (HPRD) [PMID 15254094]; GRIN2B (BioGRID/HPRD) [PMID 15254094]; H3-3A (IntAct/BioGRID) [PMID 26496610]; H3-3B (IntAct/BioGRID) [PMID 26496610]; HMGA1 (IntAct/BioGRID) [PMID 26496610]; HOOK1 (IntAct/BioGRID) [PMID 28718761, 32073997]; HOOK2 (IntAct/BioGRID) [PMID 32073997]; IFITM1 (BioGRID) [PMID 34709727]; IFITM3 (BioGRID) [PMID 34709727]; IMPDH2 (IntAct/BioGRID) [PMID 26496610]; LAMP2 (HPRD) [PMID 11139587]; LCMT2 (IntAct/BioGRID) [PMID 26496610]; MAX (BIND) [PMID 12808131]; MED31 (IntAct/BioGRID) [PMID 26496610]; MRPL48 (IntAct/BioGRID) [PMID 26496610]; MRPS23 (IntAct/BioGRID) [PMID 26496610]; MYC (BIND) [PMID 12808131]; NPAT (IntAct/BioGRID) [PMID 26496610]; PLK1 (BioGRID) [PMID 25659891]; PRKN (BioGRID) [PMID 35256949]; RALA (IntAct/BioGRID) [PMID 26496610]; SF3B2 (IntAct/BioGRID) [PMID 26496610]; SPRED2 (BioGRID) [PMID 33961781]; SUV39H2 (IntAct/BioGRID) [PMID 28514442, 33961781]; TAF1 (BIND) [PMID 12808131].
AP4M1 interacts with TEPSIN (IntAct/BioGRID) [PMID 26496610, 32073997, 33961781]; TFB1M (IntAct/BioGRID) [PMID 26496610]; TFRC (BioGRID) [PMID 34709727]; TGOLN2 (HPRD) [PMID 9794796]; TIMM29 (IntAct/BioGRID) [PMID 26496610]; USP47 (IntAct/BioGRID) [PMID 25416956, 32296183]; WDR76 (IntAct/BioGRID) [PMID 26496610]; XPO1 (BioGRID) [PMID 26673895]; ZBTB22 (IntAct/BioGRID) [PMID 21988832]; ZNF318 (IntAct/BioGRID) [PMID 26496610].
AP4M1 is in a complex with AP4B1 (IntAct/CORUM) [PMID 10436028, 10611976, 14681455, 23167973]; AP4E1 (IntAct/CORUM) [PMID 10436028, 10611976, 14681455, 23167973]; AP4S1 (IntAct/CORUM) [PMID 10436028, 10611976, 14681455, 23167973].